# Artery - Tibial Female 50-59

Organism: Homo sapiens
Source: Enrichr library GTEx Tissues V8 2023
Set type: genes expressed above or below average in a tissue or tissue sample
Resource: https://gtexportal.org/home/

Up-regulated or higher (100):
ACAN, ACTA2, ACTN4, ADARB1, ADIRF, AMIGO2, ARHGEF17, ARHGEF39, ATL3, ATP10A, BCAM, C11orf96, C12orf75, C1QTNF7, CDH6, CHSY3, CLIC4, CNTN4, COL14A1, COL18A1, CPED1, CRLF1, CRTC3, CSPG4, CSRP2,
DACT3, DSTN, EFHD1, FHL5, FOXC1, FOXC2, FRY, GJA4, HES4, HEY2, HTR1B, ID2, IGFBP7, ITGA5, JAG1, JAK2, KCNA5, KCNAB1, KCTD10, KLHL26, LMOD1, LPP, MAP7D3, MCAM, MEF2D,
MOB2, MSRB3, MUSTN1, MYBL1, NKD1, NOTCH3, NTF3, NTRK3, P2RX1, PDK3, PITPNB, PLEKHG3, PMEPA1, PPP1R14A, PRDM16, PRELP, PRKG1, RASL12, RASSF3, RCAN2, RERGL, RHOB, RNF180, ROCK1, ROR1,
SDK1, SH3BGRL, SH3RF3, SMIM10, SMURF1, SORBS2, SPEG, SPOPL, SUN2, SUSD5, TAGLN, TASP1, TBX18, TBXA2R, TGM2, TLN1, TMEM181, TMEM47, TNS1, TOB2, TRABD2B, UBA2, USP35, WTIP, ZFHX3
